microRNA set: chromosome, subtelomeric region (GO:0099115)
Species: Mus musculus
Database: miEAA, GO Annotations indirect mature

microRNAs (2):
- mmu-miR-1192
- mmu-miR-495-3p
